# WAY-624770

Organism: Homo sapiens
Source: Probes & Drugs

Targets (8):
- ALDH1A1 (aldehyde dehydrogenase 1 family member A1): biochemical pActivity 4.35
- FFP: biochemical pActivity 5.15
- KDM4E (lysine demethylase 4E): biochemical pActivity 4.65
- LEF: biochemical pActivity 4.5
- LMNA (lamin A/C): biochemical pActivity 4.45
- PTPN11 (protein tyrosine phosphatase non-receptor type 11): biochemical pActivity 4.7
- RECQL (RecQ like helicase): biochemical pActivity 4.5
- THRB (thyroid hormone receptor beta): biochemical pActivity 4.3
